# rco-miR171g

Organism: Mus musculus
Source: DIANA-TarBase v9

Targets supported by HITS-CLIP (6):
- Fasn (fatty acid synthase)
- Sash3 (SAM and SH3 domain containing 3)
- Brms1l (breast cancer metastasis-suppressor 1-like)
- Mogs (mannosyl-oligosaccharide glucosidase)
- Calm4 (calmodulin 4)
- Osm (oncostatin M)
